GO term: histone H1-4S187 kinase activity
Species: Rattus norvegicus
Database: Gene Ontology annotations
Description: Catalysis of the reaction: histone H1-4-serine (position 27) + ATP = histone H1-4-phosphoserine (position 27) + ADP.
Identifier: GO:0140191
Parent terms: is a protein serine/threonine kinase activity; is a histone H1 kinase activity
Aspect: molecular function
Evidence codes: ISO sequence orthology; ISS sequence or structural similarity

Genes annotated directly (1):
- Cdk9 (cyclin-dependent kinase 9): enables, ISS; ISO
